cellular response to radiation
Homo sapiens, Gene Ontology annotations

Any process that results in a change in state or activity of a cell (in terms of movement, secretion, enzyme production, gene expression, etc.) as a result of an electromagnetic radiation stimulus. Electromagnetic radiation is a propagating wave in space with electric and magnetic components. These components oscillate at right angles to each other and to the direction of propagation.

Identifier: GO:0071478
Synonyms: cellular response to electromagnetic radiation stimulus; cellular response to radiation stimulus
Parent terms: is a response to radiation; is a cellular response to abiotic stimulus
Child terms with annotated genes: cellular response to ionizing radiation (62); cellular response to light stimulus (102)
Aspect: biological process
Evidence codes: IMP mutant phenotype

Genes annotated directly (1):
- NSMCE3 (NSE3 component of SMC5/6 complex): involved in, IMP PMID:27427983

Further genes annotated to more specific terms (152):
PARTICL, RAD1, RAD51, RGR, METTL3, PDE6A, ERCC4, INTS7, SIRT1, NEDD4, EGR1, LCN2, OPN4, RHOB, CRIP1, CERS1, NLRP1, ERCC1, SPIDR, MMP9, HUS1, OPN1MW2, INO80, NPM1, PCNA,
SWI5, IFI16, MAPK14, OPN5, BARD1, MMP2, PPID, ELK1, GADD45A, PDE6B, BABAM2, XRCC5, FIGNL1, XPC, ATF4, SLC24A2, SAG, ACTR5, OPN3, PRAP1, FBXW7, POLK, CRY2, RPL26, HSF1,
CUL4A, OPN1LW, BRCA2, GRB2, MAPK11, CRY1, RBX1, TANK, TMEM161A, OPN1MW, EIF2S1, OPN1MW3, PDE6C, ECT2, NET1, TMEM109, RRH, RAD9B, NIPBL, PDE6H, RAD51AP1, MC1R, SMPD1, SFRP2, YAP1,
NOC2L, KDM4D, TIMP1, MMP3, CUL4B, POLD3, RHNO1, OPN1SW, ATM, HYAL3, TP53, H2AC25, DHX36, AQP1, CDKN1A, CASP9, ATR, EEF1D, RGS9, N4BP1, DDB1, BRCA1, MME, TSPYL5, XRCC6,
GRK1, STK11, LIG4, KDM1A, TGFB1, RHBDD1, BLM, TRPM1, BAK1, TRIAP1, RUVBL2, MDM2, TAF1, SLC24A4, SDE2, RHO, HYAL2, MFAP4, USP28, WRN, SFRP1, EIF2AK4, MAPK13, AURKB, HYAL1,
DSG1, PRKCD, GNAT2, YY1, GNAT1, COPS9, ST20, TNF, NUCKS1, BRCC3, CYBA, GPR52, MIR21, DDB2, PARP1, MMP1, RAD9A, CRYAB, CNOT12, MYC, MAP3K20, PTPRK, ZBTB1, CLOCK, HRAS,
XPA, GPR88
